GO term: response to thyroxine
Species: Rattus norvegicus
Database: Gene Ontology annotations
Description: A change in state or activity of a cell or an organism (in terms of movement, secretion, enzyme production, gene expression, etc.) as a result of a thyroxine stimulus.
Identifier: GO:0097068
Synonyms: response to T4; response to T4 stimulus; response to thyroxine stimulus
Parent terms: is a response to amino acid; is a response to thyroid hormone; is a response to oxygen-containing compound; is a response to L-phenylalanine derivative
Child terms with annotated genes: cellular response to thyroxine stimulus (3)
Aspect: biological process
Evidence codes: IDA direct assay; IEP expression pattern

Genes annotated directly (8):
- Abcb1a (ATP binding cassette subfamily B member 1A): involved in, IEP PMID:22339773
- Crls1 (cardiolipin synthase 1): involved in, IDA PMID:1659453
- F2 (coagulation factor II, thrombin): involved in, IEP PMID:18336749
- F7 (coagulation factor VII): involved in, IEP PMID:21382270
- Hspa9 (heat shock protein family A (Hsp70) member 9): involved in, IEP PMID:21563808
- Nat1 (N-acetyltransferase 1): involved in, IEP PMID:9916872
- Tomm70 (translocase of outer mitochondrial membrane 70): involved in, IEP PMID:10582581
- Txn1 (thioredoxin 1): involved in, IEP PMID:20729758

Further genes annotated to more specific terms (3):
Gclc Gclm L1cam
